Organism: Caenorhabditis elegans
Source: Gene Ontology annotations
Aspect: cellular component
Evidence codes: IBA biological aspect of ancestor; IEA electronic annotation

Genes annotated directly: part of, IEA; IBA (5):
- gpaa-1
- pigk-1
- pigs-1
- pigt-1 (Phosphatidylinositol glycan, class T)
- pigu-1

GO term: GPI-anchor transamidase complex
An enzyme complex which in humans and yeast consists of at least five proteins; for example, the complex contains GAA1, GPI8, PIG-S, PIG-U, and PIG-T in human, and Gaa1p, Gab1p, Gpi8p, Gpi16p, and Gpi17p in yeast. Catalyzes the posttranslational attachment of the carboxy-terminus of a precursor protein to a GPI-anchor.
Identifier: GO:0042765
Synonyms: GPIT complex
Parent terms: is a caspase complex; is a membrane protein complex; is a endoplasmic reticulum protein-containing complex; is a transferase complex; part of endoplasmic reticulum membrane
